glycerophosphodiester transmembrane transporter activity
Candida tropicalis MYA-3404, Gene Ontology annotations

Enables the transfer of glycerophosphodiesters from one side of a membrane to the other. Glycerophosphodiesters are small molecules composed of glycerol-3-phosphate and an alcohol, for example, glycerophosphoinositol.

Identifier: GO:0001406
Parent terms: is a organophosphate ester transmembrane transporter activity
Aspect: molecular function
Evidence codes: IEA electronic annotation

Genes annotated directly (3):
- GIT1 (Git1p): enables, IEA
- CTRG_05345 (uncharacterized protein): enables, IEA
- CTRG_05347 (uncharacterized protein): enables, IEA
